microRNA set: ANTXR2
Species: Homo sapiens
Database: miEAA, miRTarBase mature

microRNAs (60):
hsa-miR-1233-5p, hsa-miR-1264, hsa-miR-1277-5p, hsa-miR-1288-5p, hsa-miR-186-5p, hsa-miR-2276-5p, hsa-miR-3065-5p, hsa-miR-30c-1-3p, hsa-miR-30c-2-3p, hsa-miR-3136-5p, hsa-miR-335-5p, hsa-miR-342-3p, hsa-miR-3529-3p, hsa-miR-3613-3p, hsa-miR-377-3p, hsa-miR-3941, hsa-miR-4287, hsa-miR-4439, hsa-miR-4469, hsa-miR-4513, hsa-miR-466, hsa-miR-4672, hsa-miR-4678, hsa-miR-4685-3p, hsa-miR-4713-5p,
hsa-miR-4724-3p, hsa-miR-4768-5p, hsa-miR-5190, hsa-miR-548p, hsa-miR-5571-5p, hsa-miR-5692a, hsa-miR-5694, hsa-miR-5702, hsa-miR-627-5p, hsa-miR-629-3p, hsa-miR-642a-5p, hsa-miR-6731-5p, hsa-miR-6768-5p, hsa-miR-6778-5p, hsa-miR-6788-5p, hsa-miR-6809-3p, hsa-miR-6817-3p, hsa-miR-6830-3p, hsa-miR-6833-3p, hsa-miR-6855-3p, hsa-miR-6857-3p, hsa-miR-6867-3p, hsa-miR-6873-3p, hsa-miR-6878-5p, hsa-miR-6892-3p,
hsa-miR-7110-3p, hsa-miR-7113-3p, hsa-miR-7161-3p, hsa-miR-8081, hsa-miR-8085, hsa-miR-8485, hsa-miR-888-3p, hsa-miR-889-3p, hsa-miR-937-5p, hsa-miR-943
